fructose metabolic process
Arabidopsis thaliana, Gene Ontology annotations

The chemical reactions and pathways involving fructose, the ketohexose arabino-2-hexulose. Fructose exists in a open chain form or as a ring compound. D-fructose is the sweetest of the sugars and is found free in a large number of fruits and honey.

Identifier: GO:0006000
Synonyms: fructose metabolism
Parent terms: is a hexose metabolic process
Aspect: biological process
Evidence codes: IBA biological aspect of ancestor; IDA direct assay; IEA electronic annotation

Genes annotated directly (9):
- AT1G06020 (pfkB-like carbohydrate kinase family protein): acts upstream of or within, IDA PMID:28441933 | involved in, IBA; IEA
- AT1G06030 (pfkB-like carbohydrate kinase family protein): acts upstream of or within, IDA PMID:28441933 | involved in, IBA; IEA
- AT1G50390 (pfkB-like carbohydrate kinase family protein): involved in, IBA
- AT1G66430 (pfkB-like carbohydrate kinase family protein): acts upstream of or within, IDA PMID:28441933 | involved in, IBA; IEA
- AT2G31390 (pfkB-like carbohydrate kinase family protein): acts upstream of or within, IDA PMID:28441933 | involved in, IBA; IEA
- AT3G59480 (pfkB-like carbohydrate kinase family protein): acts upstream of or within, IDA PMID:28441933 | involved in, IBA; IEA
- AT4G10260 (pfkB-like carbohydrate kinase family protein): acts upstream of or within, IDA PMID:28441933 | involved in, IBA; IEA
- AT5G51830 (pfkB-like carbohydrate kinase family protein): acts upstream of or within, IDA PMID:28441933 | involved in, IBA; IEA
- F2KP (fructose-2,6-bisphosphatase): involved in, IDA PMID:10899575
